Organism: Homo sapiens
Source: ChEA3 tissue library, hematopoietic
Content: genes co-expressed with the factor in samples of this tissue

Co-expressed genes (300):
RP11-1396O13.1, RP4-620F22.3, CHD8, RPL10P14, ERICH4, GPAA1P1, ZNF547, ESR1, TOMM70, TMPRSS11A, TRRAP, CCDC66, RP11-705C15.2, RP11-158M2.6, SIRAL1, CNTNAP3P1, KLRB1, RP11-598D12.4, STPG2, ADD3, KRT8P22, MTMR7, RIIAD1, MFSD8, RP13-213K19.1,
RPS26P55, RP11-58K22.2, WDR4, BIVM-ERCC5, OR7E1P, OR5AN1, NXT2, TASOR, ZNG1E, TRIM14, ZNF439, PABIR2, SLC19A2, RPL12P40, C12orf56, KDM5C, FPGT-TNNI3K, MTATP6P27, SLC38A4, SRSF4, SPRED2, RP11-472B18.1, BEND4, HMGB1P16, MIR1199,
MRPS21P3, DYNC1LI2, HMGN1P37, PTGES3P4, OR10AD1, RP1-37M3.8, ZNF646, AC109815.2, CD163L1, ARID3C, GPAA1P2, RNF146, CIMAP2, SLC6A10P, RP3-401D24.1, NEURL4, PRDX3P2, CAMKK2, TFAP2E, INO80E, ATF7, ZNF256, RP11-182N22.7, C8orf82, ANAPC2,
KMT5AP1, ZNF677, CD300LB, ZZEF1, EIF4G2, EEF1A1P32, MRPS16P1, SCAPER, SNRNP200, C8orf58, RP11-219A15.1, SMARCA2, FOXN2, CLCN7, GTF3C1, HMCES, TSC22D4, MIS12, CRP, SPAG8, SLC5A3, ACIN1, SPCS3, FAM156A, DCAF15,
KLHL28, SLC25A43, MOV10, TJP3, RITA1, RP11-119H12.3, AKT1, BICRAL, AC074121.4, WASH5P, PPP6R1, PNPLA2, DGKZ, CIC, CCDC121, PDIA3, GRK2, STAG2, MYH9, NUMA1, INPPL1, ACADVL, SNRNP70, RIPK4, PHF19,
LRCH4, CLSTN1, PLEKHM2, TMEM259, HNRNPL, SRRM2, POLR2A, DTX4, PCMTD1P7, SYS1-DBNDD2, REXO1, GPS2P1, MTF1, MEIG1, PKD1P1, PBX2, RP11-958N24.1, SZRD1, DNM2, RP11-368P15.2, MAP3K2, TMEM170B, NDOR1, CHPF2, ZNF316,
PLAA, CSNK1G2, KMT2D, OR2B2, CEP85, STK40, HADHAP1, NAA40, ERC2, ATXN2L, RAP1GAP2, SUN2, PNPLA6, FURIN, SEC61A1, CLASRP, VTN, ERF, NUP210, AKR7L, RAB35, FBRS, RPL31P47, LENG8, RP11-673D15.7,
USP19, BNIP3P41, RP3-407E4.4, SKIC2, USP21, UBASH3B, TELO2, MAPK8IP3, ISY1-RAB43, CCDC97, RAB5C, CICP14, ZNF296, PRR12, RP11-335E14.1, PPP1R12C, PPP1R9B, ARHGEF1, CHMP4B, KLF13, RP11-1212A22.1, UBALD1, RP11-56B16.1, NOP9, EGLN2,
HIC1, CHTF8, GRK6, BAK1, RP11-382N13.4, BABAM1, FZR1, PRRC2A, FLT3, ZNF768, MARK2, SBF1, N4BP1, FMNL1, ARL8A, HNRNPUL1, AKAP17A, OGFR, BRD2, SH3BP5L, ATXN7L3, SBNO2, ARHGEF2, RIN3, MS4A5,
RP11-40F6.1, MOGS, ARHGAP45, GMIP, ZMIZ2, PCNX3, TRAF7, RP11-544O24.2, MGAT4B, CBX8, SF3A2, RP11-158L12.2, NELFB, KCNAB2, ZNF598, FLNA, LMF2, SART1, ZNF512B, ARHGDIA, SRRT, MAML1, HGS, SF1, U2AF2,
DDX39B, HDAC10, ACTN4, FRAT1, MAZ, ANXA2P1, GNB1, ATP13A1, FOXM1, ABHD17A, CHKB-CPT1B, ZBTB7B, GSK3A, CUL4B, UNC119B, SLC75A1, RP4-816N1.8, RP11-229A12.2, EHBP1L1, SPI1, EFHD2, HIPK1, MGAT1, CLPTM1, MYO9B,
TMEM183AP1, KIFC2, HDGF, IMPDH1, DNAJB2, AC090954.5, LASP1, RPL37, RP11-578O24.2, FDXR, ZDHHC3, MAF1, UTP14C, SSTR4, CTD-2192J16.24, CAT, CASP8AP2, PKN1, HLA-B, BLTP2, FAM199X, MAN2B1, HSFX1, LTB4R2, CORO1A

Transcription factor: MBD1 (methyl-CpG binding domain protein 1)
